Set: TG(20:3(5Z,8Z,11Z)/18:0/24:1(15Z))
Species: Homo sapiens
Database: Harmonizome dataset HMDB Metabolites of Enzymes
Link: http://www.hmdb.ca/metabolites/HMDB50925
Set type: metabolite
Association: protein-metabolite associations by manual literature curation
Measurement: association by literature curation

Genes (34):
- CPT1B (carnitine palmitoyltransferase 1B)
- LIPG (lipase G, endothelial type)
- MOGAT1 (monoacylglycerol O-acyltransferase 1)
- APOE (apolipoprotein E)
- APOA4 (apolipoprotein A4)
- LIPC (lipase C, hepatic type)
- LIPA (lipase A, lysosomal acid type)
- DGAT2 (diacylglycerol O-acyltransferase 2)
- MGLL (monoglyceride lipase)
- DGAT1 (diacylglycerol O-acyltransferase 1)
- PNPLA4 (patatin like domain 4, phospholipase and triacylglycerol lipase)
- PNLIPRP2 (pancreatic lipase related protein 2 (gene/pseudogene))
- APOB (apolipoprotein B)
- APOA5 (apolipoprotein A5)
- CETP (cholesteryl ester transfer protein)
- APOC3 (apolipoprotein C3)
- LIPE (lipase E, hormone sensitive type)
- APOA1 (apolipoprotein A1)
- CEL (carboxyl ester lipase)
- CES1 (carboxylesterase 1)
- CPT1A (carnitine palmitoyltransferase 1A)
- PLB1 (phospholipase B1)
- CPT2 (carnitine palmitoyltransferase 2)
- P4HB (prolyl 4-hydroxylase subunit beta)
- LIPF (lipase F, gastric type)
- MOGAT3 (monoacylglycerol O-acyltransferase 3)
- LPL (lipoprotein lipase)
- PNLIP (pancreatic lipase)
- SLC27A1 (solute carrier family 27 member 1)
- MOGAT2 (monoacylglycerol O-acyltransferase 2)
- PNPLA3 (patatin like domain 3, 1-acylglycerol-3-phosphate O-acyltransferase)
- MTTP (microsomal triglyceride transfer protein)
- CD36 (CD36 molecule (CD36 blood group))
- PNLIPRP1 (pancreatic lipase related protein 1)
